# vasoactive intestinal polypeptide receptor activity

Organism: Rattus norvegicus
Source: Gene Ontology annotations
Aspect: molecular function
Evidence codes: IBA biological aspect of ancestor; IDA direct assay; IEA electronic annotation; ISO sequence orthology

Combining with vasoactive intestinal polypeptide to initiate a change in cell activity.

Genes annotated directly (3):
- Adcyap1r1 (ADCYAP receptor type I): enables, IEA
- Vipr1 (vasoactive intestinal peptide receptor 1): enables, IDA PMID:1314625; IEA; IBA; ISO
- Vipr2 (vasoactive intestinal peptide receptor 2): enables, IDA PMID:8224221; IEA; IBA; ISO

Identifier: GO:0004999
Parent terms: is a G protein-coupled receptor activity
